Organism: Homo sapiens
Source: miEAA, GO Annotations indirect mature

microRNAs (18):
- hsa-miR-25-5p
- hsa-miR-1247-3p
- hsa-miR-455-3p
- hsa-miR-216b-3p
- hsa-miR-4653-3p
- hsa-miR-6516-5p
- hsa-miR-708-3p
- hsa-miR-7844-5p
- hsa-miR-377-5p
- hsa-miR-125b-5p
- hsa-miR-576-5p
- hsa-miR-658
- hsa-miR-377-3p
- hsa-miR-4263
- hsa-miR-6086
- hsa-miR-570-3p
- hsa-miR-222-3p
- hsa-miR-28-3p

microRNA set: sex chromosome (GO:0000803)
